Set: 15723654-Table4
Species: Homo sapiens
Database: Harmonizome dataset GeneSigDB Published Gene Signatures
Study: PMID:15723654
Link: http://genesigdb.org/genesigdb/signaturedetail.jsp?signatureId=15723654-Table4
Set type: PubMedID
Association: gene-PubMedID associations by PubMedID of publication reporting gene signature
Measurement: association by data aggregation

Genes (34):
- ABCB10 (ATP binding cassette subfamily B member 10)
- ABCB7 (ATP binding cassette subfamily B member 7)
- AR (androgen receptor)
- BCR (BCR activator of RhoGEF and GTPase)
- BMI1 (BMI1 proto-oncogene, polycomb ring finger)
- CTDP1 (CTD phosphatase 1)
- DLC1 (DLC1 Rho GTPase activating protein)
- E2F1 (E2F transcription factor 1)
- EGFR (epidermal growth factor receptor)
- ELMO2 (engulfment and cell motility 2)
- ELN (elastin)
- HCK (HCK proto-oncogene, Src family tyrosine kinase)
- KISS1 (KiSS-1 metastasis suppressor)
- LPL (lipoprotein lipase)
- LZTS1 (leucine zipper tumor suppressor 1)
- MCL1 (MCL1 apoptosis regulator, BCL2 family member)
- MET (MET proto-oncogene, receptor tyrosine kinase)
- MUC3A (mucin 3A, cell surface associated)
- MYH11 (myosin heavy chain 11)
- NAT2 (N-acetyltransferase 2)
- NCOA3 (nuclear receptor coactivator 3)
- NRG1 (neuregulin 1)
- NTRK1 (neurotrophic receptor tyrosine kinase 1)
- PCDH15 (protocadherin related 15)
- PCNA (proliferating cell nuclear antigen)
- PRCC (proline rich mitotic checkpoint control factor)
- PRKCZ (protein kinase C zeta)
- PYGB (glycogen phosphorylase B)
- SSX1 (SSX family member 1)
- TFAP2C (transcription factor AP-2 gamma)
- TGFBR3 (transforming growth factor beta receptor 3)
- TGIF2 (TGFB induced factor homeobox 2)
- TNFRSF10B (TNF receptor superfamily member 10b)
- TP53BP2 (tumor protein p53 binding protein 2)
